# Sufu (SUFU negative regulator of hedgehog signaling)

Organism: Mus musculus
Source: RegNetwork

Targets (23):
- Gli3 (GLI-Kruppel family member GLI3)
- Prdx5 (peroxiredoxin 5)
- Rnf19a (ring finger protein 19A)
- Hnrnpa1 (heterogeneous nuclear ribonucleoprotein A1)
- Lamtor3 (late endosomal/lysosomal adaptor, MAPK and MTOR activator 3)
- Gli2 (GLI-Kruppel family member GLI2)
- H2ac13 (H2A clustered histone 13)
- Hmga1b (high mobility group AT-hook 1B)
- Pias1 (protein inhibitor of activated STAT 1)
- Smo (smoothened, frizzled class receptor)
- Sap18 (Sin3A-associated polypeptide 18)
- Shh (sonic hedgehog signaling molecule)
- Gli1 (GLI-Kruppel family member GLI1)
- Zfp219 (zinc finger protein 219)
- Setdb1 (SET domain, bifurcated 1)
- Macroh2a1 (macroH2A.1 histone)
- Ncoa3 (nuclear receptor coactivator 3)
- Sufu (SUFU negative regulator of hedgehog signaling)
- Lgals3 (lectin, galactose binding, soluble 3)
- Cebpz (CCAAT/enhancer binding protein zeta)
- Prdx6 (peroxiredoxin 6)
- Sin3a (SIN3 transcription regulator family member A)
- Rbpj (recombination signal binding protein for immunoglobulin kappa J region)
